Organism: Mus musculus (genes given as human orthologs)
Source: Harmonizome dataset MPO Gene-Phenotype Associations
Set type: phenotype
Association: gene-phenotype associations from phenotyping studies of knockout mice
Measurement: association by various assays depending on phenotype

Genes (9):
AP3B1, ARHGAP33, ATP7B, BRAF, GAD1, LILRB3, PPT1, TENM2, TUBA1A

Gene list: abnormal occipital lobe morphology
any structural anomaly of the posterior part of the cerebral hemisphere (Mammalian Phenotype Ontology, MP_0000804)
Link: http://www.informatics.jax.org/searches/Phat.cgi?id=MP:0000804
